Glaucoma, Congenital
Homo sapiens, Enrichr library GeDiPNet 2023

Set type: genes associated with a disease
Resource: http://gedipnet.bicnirrh.res.in/

Genes (41):
- ADAMTSL1 (ADAMTS like 1)
- ADAR (adenosine deaminase RNA specific)
- AKT1 (AKT serine/threonine kinase 1)
- ATOH7 (atonal bHLH transcription factor 7)
- B3GAT3 (beta-1,3-glucuronyltransferase 3)
- CANT1 (calcium activated nucleotidase 1)
- CHST3 (carbohydrate sulfotransferase 3)
- CYP1B1 (cytochrome P450 family 1 subfamily B member 1)
- DAG1 (dystroglycan 1)
- FGFR2 (fibroblast growth factor receptor 2)
- FKRP (fukutin related protein)
- FKTN (fukutin)
- FLNA (filamin A)
- FOXC1 (forkhead box C1)
- FOXE3 (forkhead box E3)
- FUT8 (fucosyltransferase 8)
- GLIS3 (GLIS family zinc finger 3)
- GNAQ (G protein subunit alpha q)
- IFIH1 (interferon induced with helicase C domain 1)
- LARGE1 (LARGE xylosyl- and glucuronyltransferase 1)
- LTBP2 (latent transforming growth factor beta binding protein 2)
- MAB21L1 (mab-21 like 1)
- MYOC (myocilin)
- NCAPG2 (non-SMC condensin II complex subunit G2)
- OCRL (OCRL inositol polyphosphate-5-phosphatase)
- PAX6 (paired box 6)
- PITX2 (paired like homeodomain 2)
- POMGNT1 (protein O-linked mannose N-acetylglucosaminyltransferase 1 (beta 1,2-))
- POMT1 (protein O-mannosyltransferase 1)
- POMT2 (protein O-mannosyltransferase 2)
- PTEN (phosphatase and tensin homolog)
- PYCR1 (pyrroline-5-carboxylate reductase 1)
- RNASEH2A (ribonuclease H2 subunit A)
- RNASEH2B (ribonuclease H2 subunit B)
- RNASEH2C (ribonuclease H2 subunit C)
- SAMHD1 (SAM and HD domain containing deoxynucleoside triphosphate triphosphohydrolase 1)
- SH3PXD2B (SH3 and PX domains 2B)
- SRY (sex determining region Y)
- TEK (TEK receptor tyrosine kinase)
- TREX1 (three prime repair exonuclease 1)
- TWIST1 (twist family bHLH transcription factor 1)
